# KI-696

Organism: Homo sapiens
Source: Probes & Drugs

Targets (5):
- ABCB11 (ATP binding cassette subfamily B member 11): biochemical pActivity 5.4
- NFE2L2 (NFE2 like bZIP transcription factor 2): biochemical pActivity 8.89; cellular pActivity 7.66
- PDE3A (phosphodiesterase 3A): biochemical pActivity 5.0
- KEAP1 (kelch like ECH associated protein 1): inhibitor; biochemical pActivity 8.89; cellular pActivity 8.41
- SLCO1B1 (solute carrier organic anion transporter family member 1B1): biochemical pActivity 5.6
